# Multiple Abnormalities

Organism: Homo sapiens
Source: Rat Genome Database disease ontology annotations
Further genes annotated only to more specific terms: 1270
Evidence codes: EXP inferred from experiment; IAGP association of genotype and phenotype; ISO sequence orthology

Congenital abnormalities that affect more than one organ or body structure.

Genes annotated directly (41):
- AFF4 (ALF transcription elongation factor 4): EXP from CTD PMID:25730767
- ANKRD11 (ankyrin repeat domain 11): IAGP from ClinVar PMID:25356970
- ARID1B (AT-rich interaction domain 1B): IAGP from ClinVar PMID:25356970
- BCS1L (BCS1 ubiquinol-cytochrome c reductase complex chaperone): susceptibility, IAGP PMID:11528392
- BMAL1 (basic helix-loop-helix ARNT like 1): EXP from CTD PMID:24652800
- CDH3 (cadherin 3): susceptibility, IAGP PMID:15805154
- CHD7 (chromodomain helicase DNA binding protein 7): IAGP from ClinVar PMID:25356970
- CHUK (component of inhibitor of nuclear factor kappa B kinase complex): EXP from CTD PMID:20961246
- CNGB3 (cyclic nucleotide gated channel subunit beta 3): IAGP from ClinVar PMID:15657609
- CNOT1 (CCR4-NOT transcription complex subunit 1): IAGP from ClinVar PMID:25741868
- COL2A1 (collagen type II alpha 1 chain): IAGP from ClinVar PMID:10353778
- COL4A1 (collagen type IV alpha 1 chain): IAGP from ClinVar PMID:12525718
- CRLF1 (cytokine receptor like factor 1): susceptibility, IAGP PMID:12509788
- CTNNB1 (catenin beta 1): EXP from CTD PMID:22975441
- DCHS2 (dachsous cadherin-related 2): IAGP from ClinVar PMID:25741868
- DOCK1 (dedicator of cytokinesis 1): IAGP from ClinVar PMID:17670792
- EDN3 (endothelin 3): IAGP from ClinVar PMID:25356970
- FGFR2 (fibroblast growth factor receptor 2): EXP from CTD PMID:10631169
- GPER1 (G protein-coupled estrogen receptor 1): EXP from CTD PMID:21984484
- GRHL3 (grainyhead like transcription factor 3): IAGP from ClinVar PMID:24360809
- GSK3B (glycogen synthase kinase 3 beta): EXP from CTD PMID:22975441
- H3-3A (H3.3 histone A): IAGP from ClinVar PMID:24493739
- HHAT (hedgehog acyltransferase): IAGP from ClinVar PMID:15075292
- KMT2D (lysine methyltransferase 2D): IAGP from ClinVar; IAGP from ClinVar PMID:12482968
- KRAS (KRas proto-oncogene, GTPase): IAGP PMID:17056636
- LEFTY2 (left-right determination factor 2): EXP from CTD PMID:10053005
- MT-CYB (mitochondrially encoded cytochrome b): IAGP from ClinVar PMID:11601507
- MYT1L (myelin transcription factor 1 like): IAGP from ClinVar PMID:25741868
- NPHP3 (nephrocystin 3): IAGP PMID:18371931
- NRXN1 (neurexin 1): EXP from CTD PMID:18057082
- POLD1 (DNA polymerase delta 1, catalytic subunit): EXP from CTD PMID:23770608
- PTEN (phosphatase and tensin homolog): EXP from CTD PMID:18759867
- SALL1 (spalt like transcription factor 1): IAGP PMID:11102974; IAGP PMID:16088922
- SCN5A (sodium voltage-gated channel alpha subunit 5): IAGP from ClinVar PMID:10471492
- SETBP1 (SET binding protein 1): EXP from CTD PMID:20436468
- SPTBN1 (spectrin beta, non-erythrocytic 1): ISO PMID:12543979
- TASP1 (taspase 1): IAGP from ClinVar PMID:25741868
- TBX3 (T-box transcription factor 3): susceptibility, IAGP PMID:10330342
- TP63 (tumor protein p63): EXP from CTD PMID:21466819
- UNC45B (unc-45 myosin chaperone B): IAGP from ClinVar PMID:12356907
- VPS13B (vacuolar protein sorting 13 homolog B): susceptibility, IAGP PMID:12730828

Identifier: DOID:9007653
Synonyms: MULTIPLE CONGENITAL ANOMALIES; Multisystem Disorder
Parent terms: is a Congenital Abnormalities
Child terms with annotated genes: Wolf-Hirschhorn syndrome (6); Costello syndrome (8); Donohue syndrome (1); Carney complex (2); monilethrix (3); Netherton syndrome (3); Weill-Marchesani syndrome (7); Barth syndrome (3); visceral heterotaxy (56); Seckel syndrome (13); asphyxiating thoracic dystrophy (46); Bamforth-Lazarus syndrome (2); Bart-Pumphrey syndrome (1); branchiooculofacial syndrome (2); Ogden syndrome (1); CHARGE syndrome (13); Marshall-Smith syndrome (1); Koolen de Vries syndrome (1); Townes-Brocks syndrome (2); Fontaine progeroid syndrome (1); 3MC syndrome (5); Baraitser-Winter syndrome (2); Warburg micro syndrome (4); Van Maldergem syndrome (3); Van der Woude syndrome (4); ciliopathy (223); hypoparathyroidism-retardation-dysmorphism syndrome (1); chromosome 19q13.11 deletion syndrome (1); chromosome 1q21.1 deletion syndrome (2); chromosome 2p16.1-p15 deletion syndrome (1); SATB2-associated syndrome (3); fibrochondrogenesis (2); Holt-Oram syndrome (3); Kabuki syndrome (8); ablepharon macrostomia syndrome (1); Char syndrome (1); Ritscher-Schinzel syndrome (5); megacystis-microcolon-intestinal hypoperistalsis syndrome (6); ulnar-mammary syndrome (1); hand-foot-genital syndrome (1); Smith-Magenis syndrome (9); congenital secretory sodium diarrhea 3 (1); deafness-intellectual disability, Martin-Probst type syndrome (1); Pierson syndrome (3); Potocki-Lupski syndrome (2); prune belly syndrome (3); 3-hydroxyisobutryl-CoA hydrolase deficiency (2); ZTTK syndrome (1); combined pituitary hormone deficiency 4 (1); combined or isolated pituitary hormone deficiency 1 (4); Pan-Chung-Bellen syndrome (1); kyphomelic dysplasia (1); autosomal dominant intellectual developmental disorder 22 (1); Arboleda-Tham syndrome (3); vertebral anomalies and variable endocrine and T-cell dysfunction (1); hyperphosphatasia with impaired intellectual development syndrome (7); Sifrim-Hitz-Weiss syndrome (2); desmosterolosis (1); Al Kaissi syndrome (1); joint laxity, short stature, and myopia (1)
